Set: CHRM5 IDG GPCR ARCHS4 coexpression
Species: Homo sapiens
Database: Enrichr library ARCHS4 IDG Coexp
Set type: genes whose expression correlates most with the named gene across public RNA-seq samples
Resource: http://amp.pharm.mssm.edu/archs4

Genes (299):
ABC7-42418200C9.1 ABCA9 ABCC9 AC007875.2 AC008072.1 AC024560.3 AC091493.1 AC093107.7 AC125634.1 ACADSB ACOT11 ADAM32 ADAM6 ADAMTSL3 AGBL4 AKR1B15 AL023806.1 AL365202.1 ALG11 ALPK1 AMN1 ANKLE1 ANKRD20A19P ANKRD20A3P ANKRD20A8P
ANKRD30BP2 ANKRD36BP2 AP002962.1 AP4S1 APOL4 ARHGAP28 ARSG ASB18 ASB3 ASB4 ASPA ASTN2 ATP10B ATP5F1AP1 ATP5F1AP10 ATP6AP1L B4GALNT2 BCLAF3 BLOC1S6 BMS1P17 C12orf42 C12orf60 C12orf76 C2orf81 C2orf92
C4BPB C4orf36 CAPS2 CCDC122 CCDC125 CCDC144A CCDC148 CCDC169 CCDC30 CDKL5 CECR7 CFAP69 CFAP92 CHIA CIMIP6 CLN5 COG6 COX7A2P2 CRYBB2P1 CSTPP1 CTD-2311M21.2 CTD-2554C21.2 CYB5R4 CYB5R5 CYCSP34
CYP46A1 CYSLTR1 DCDC1 DDHD1 DELEC1 DMC1 DNAJC24 DOCK8-AS1 DRC8 DYNAP EFCAB12 EFCAB3 EFCAB5 EFCAB6 EPPIN ERVW-1 FAAP24 FAM197Y8 FAM221A FAM228B FAM241A FAM47E FAM9B FBXO15 FCRL5
FER1L5 FGF13 FITM2 FOXL2NB FRK FSIP2 FTO GADL1 GALR1 GK5 GLIPR1L2 GNRHR2 GOLGA2P11 GPC5 GPR137C GSTCD GSTO2 GTF2IP11 GTF2IP7 GVQW1 GYG2P1 HELB HLA-L HNRNPA1P54 HSD17B2
HSPA8P9 HTN1 HTN3 HTR3B HTRA4 HYKK IGFL4 IMPDH1P6 INO80C INSL6 INTU IQCF3 KCNE4 KCNJ5 KCNV1 KIAA1328 KIAA2012 KIR3DX1 KLF8 KYNU LCLAT1 LDHAL6CP LECT2 LHFPL5 LINC02898
MACROD2 MARK2P4 MBD5 MCF2L2 MFAP1P1 MGAT4C MIPOL1 MORC4 MORN3 MTND4P14 MTRFR MYBL1 MYLK3 NACAP5 NDUFS5P1 NOPCHAP1 NPAP1 NPFFR1 NXNL2 ODF2L OFD1P6Y OLA1P3 OLFM5P OPRM1 OR11A1
OR2AT4 OR7D2 OR9N1P ORC4 PATE4 PCDHA4 PCSK5 PGBD2 PHB1P8 PKD1L2 POTEC POU5F2 PRDM7 PROX2 PRSS46P PUS7L RASEF RDH16 REXO1L1P ROCK1P1 ROPN1B RP1-164F3.8 RP1-274L7.4 RP1-76C18.1 RP11-153M7.3
RP11-157L3.11 RP11-15B24.5 RP11-174O3.3 RP11-178D12.2 RP11-307A17.2 RP11-311B14.1 RP11-381O7.3 RP11-386I23.1 RP11-40A7.2 RP11-423F24.3 RP11-44F14.1 RP11-453N18.1 RP11-455G16.1 RP11-462B18.3 RP11-484L7.2 RP11-526A4.1 RP11-536C10.3 RP11-551L14.4 RP11-574M7.1 RP11-606P2.1 RP11-646I6.3 RP11-708L7.9 RP11-749H20.3 RP11-74M13.4 RP11-762H8.2
RP11-89K11.1 RP5-1000K24.2 RP5-1063M23.3 RPAP2 RPGRIP1 RPL5P26 RPS4XP21 RPS4XP5 RSPRY1 SEL1L2 SETSIP SHC4 SHISA9 SLAMF9 SLC14A2 SLC22A25 SLC71A3P SLFN12L SNX29P2 SPATA6L SPTLC3 SRD5A1 STK33 STOML1 SULT1B1
SULT1C5P SZT2 TAPBP TCAF2 TCP10L3 TEX35 TEX9 TIGD1 TM7SF3 TMC2 TMEM212 TMPRSS11GP TOGARAM2 TPH2 TRAPPC3L TRIM73 TSLIG3C TSPAN10 TTC23L TTC34 TTC7B UNC80 USP42 VN1R1 VN1R51P
WDPCP WHAMMP3 WTIP XRCC2 YTHDC1 ZAN ZBTB21 ZBTB25 ZBTB8B ZC3H11D ZDHHC15 ZNF200 ZNF233 ZNF333 ZNF347 ZNF37A ZNF37BP ZNF471 ZNF562 ZNF670-ZNF695 ZNF708 ZNF716 ZNF774 ZSCAN30
